Set: PMC6355689 F3
Species: Homo sapiens
Database: Enrichr library PFOCR Pathways 2023
Study: PMC6355689
Set type: genes read from a pathway figure of a published paper
Resource: https://pfocr.wikipathways.org/

Genes (12):
- TH (tyrosine hydroxylase)
- SLC18A2 (solute carrier family 18 member A2)
- MAOB (monoamine oxidase B)
- COMT (catechol-O-methyltransferase)
- DRD2 (dopamine receptor D2)
- MAOA (monoamine oxidase A)
- DRD5 (dopamine receptor D5)
- DDC (dopa decarboxylase)
- DRD3 (dopamine receptor D3)
- SLC6A3 (solute carrier family 6 member 3)
- ALDH2 (aldehyde dehydrogenase 2 family member)
- ALDH1A1 (aldehyde dehydrogenase 1 family member A1)
